Organism: Rattus norvegicus
Source: Rat Genome Database disease ontology annotations
Evidence codes: ISO sequence orthology

Genes annotated directly (3):
- Adam28 (ADAM metallopeptidase domain 28): ISO PMID:25620615
- Carm1 (coactivator-associated arginine methyltransferase 1): disease progression, ISO PMID:23887673
- Pik3ca (phosphatidylinositol-4,5-bisphosphate 3-kinase, catalytic subunit alpha): treatment, ISO PMID:28881720

Disease: estrogen receptor-positive breast cancer
A hormone receptor-positive breast cancer that is characterized by the presence of estrogen receptors.
Identifier: DOID:0060075
Parent terms: is a hormone receptor-positive breast cancer
